atypical teratoid rhabdoid tumor
Drosophila melanogaster, Alliance of Genome Resources disease annotations

A brain cancer that is usually located in the brain, but can occur anywhere in the central nervous system.

Identifier: DOID:2129
Synonyms: ATRT; atypical teratoid/rhabdoid tumour; atypical teratoid tumor; rhabdoid tumor of the CNS; rhabdoid tumour of the CNS
Parent terms: is a brain cancer; is a teratoma; is a rhabdoid cancer
Evidence codes: IEA electronic annotation

Associated genes (2):
- Snr1 (Snf5-related 1): implicated, CEA (P{KK101602}unspecified) PMID:30446899; CEA (P{UAS-Snr1.RNAi.U}unspecified) PMID:24892285; CEA (P{KK101602}unspecified) PMID:35501487 | implicated via orthology, IEA based on Smarcb1 (Mmu)
- dally (division abnormally delayed): marker via orthology, IEA based on GPC3 (Hsa)
